ABNORMAL CEREBRAL MORPHOLOGY
Homo sapiens, Enrichr library ClinVar 2025

Set type: genes associated with a disease
Resource: https://www.ncbi.nlm.nih.gov/clinvar/

Genes (9):
- CDKL5 (cyclin dependent kinase like 5)
- CREBBP (CREB binding lysine acetyltransferase)
- DCX (doublecortin)
- FOXG1 (forkhead box G1)
- GRIN2A (glutamate ionotropic receptor NMDA type subunit 2A)
- PCDH10 (protocadherin 10)
- PIK3CA (phosphatidylinositol-4,5-bisphosphate 3-kinase catalytic subunit alpha)
- TSC2 (TSC complex subunit 2)
- TUBB3 (tubulin beta 3 class III)
